GO term: cellular response to gonadotropin-releasing hormone
Species: Rattus norvegicus
Database: Gene Ontology annotations
Description: Any process that results in a change in state or activity of a cell (in terms of movement, secretion, enzyme production, gene expression, etc.) as a result of a gonadotropin-releasing hormone stimulus. Gonadotropin-releasing hormone (GnRH) is a peptide hormone responsible for the release of follicle-stimulating hormone (FSH) and luteinizing hormone (LH) from the anterior pituitary. GnRH is synthesized and released by the hypothalamus.
Identifier: GO:0097211
Synonyms: cellular response to GnRH; cellular response to gonadotrophin-releasing hormone
Parent terms: is a cellular response to peptide hormone stimulus; is a response to gonadotropin-releasing hormone
Aspect: biological process
Evidence codes: IEA electronic annotation; IEP expression pattern; IMP mutant phenotype; ISO sequence orthology; ISS sequence or structural similarity

Genes annotated directly (8):
- Akr1c3 (aldo-keto reductase family 1, member C3): involved in, IEP PMID:6778878
- Anxa5 (annexin A5): involved in, IMP PMID:18504344
- Crhbp (corticotropin releasing hormone binding protein): involved in, ISS; ISO
- Gnrhr (gonadotropin releasing hormone receptor): involved in, IEA
- Gpr173 (G-protein coupled receptor 173): involved in, IEA
- Mgarp (mitochondria-localized glutamic acid-rich protein): involved in, ISO
- Rap1b (RAP1B, member of RAS oncogene family): involved in, IEP PMID:22127306
- Umodl1 (uromodulin-like 1): acts upstream of or within, ISO
